Spirapril Action Pathway
Mus musculus, SMPDB, Enrichment Map gene sets

Identifier: SMP0000156
Note: members projected from human orthologs

Genes (2):
- Agt (angiotensinogen)
- Ace (angiotensin I converting enzyme)
